Myocardial infarction susceptibility
Mus musculus, miEAA, MNDR precursor

microRNAs (5):
mmu-mir-29a mmu-mir-29b-1 mmu-mir-29b-2 mmu-mir-29c mmu-mir-92a-1
